GOBP_POLYAMINE_BIOSYNTHETIC_PROCESS
Mus musculus, MSigDB 2026.2.Mm, GO biological process

polyamine biosynthetic process

Exact source: GO:0006596

Members (10):
- Azin1 (antizyme inhibitor 1)
- Amd1 (S-adenosylmethionine decarboxylase 1)
- Odc1 (ornithine decarboxylase, structural 1)
- Amd2 (S-adenosylmethionine decarboxylase 2)
- Azin2 (antizyme inhibitor 2)
- Sat1 (spermidine/spermine N1-acetyl transferase 1)
- Srm (spermidine synthase)
- Sms (spermine synthase)
- Ldc1 (leucine decarboxylase 1)
- Paox (polyamine oxidase (exo-N4-amino))
